Organism: Macaca mulatta
Source: Gene Ontology annotations
Aspect: biological process
Evidence codes: IEA electronic annotation

Genes annotated directly (2):
- ENPP7 (ectonucleotide pyrophosphatase/phosphodiesterase 7): involved in, IEA
- ASAH2 (N-acylsphingosine amidohydrolase 2): involved in, IEA

Further genes annotated to more specific terms (5):
CD36, CEL, LDLR, NPC1, NPC1L1

GO term: lipid digestion
The whole of the physical, chemical, and biochemical processes carried out by living organisms to break down ingested lipids into components that may be easily absorbed and directed into metabolism.
Identifier: GO:0044241
Parent terms: is a digestion
Child terms with annotated genes: intestinal cholesterol absorption (5)
